Disease: sleep apnea
Species: Rattus norvegicus
Database: Alliance of Genome Resources disease annotations
Description: A sleep disorder characterized by repeated cessation and commencing of breathing that repeatedly disrupts sleep.
Identifier: DOID:0050847
Synonyms: hypersomnia with periodic respiration; sleep apneas; sleep apnea syndrome; sleep disordered breathing; sleep hypopnea
Parent terms: is a Intrinsic Sleep Disorders; is a Apnea
Child terms with annotated genes: obstructive sleep apnea (59); central sleep apnea (8)
Evidence codes: IEA electronic annotation; IEP expression pattern; IMP mutant phenotype

Associated genes (11):
- Tph2 (tryptophan hydroxylase 2): implicated, IMP PMID:30763168; IMP PMID:28775068
- Ins1 (insulin 1): implicated via orthology, IEA based on INS (Hsa)
- Il18 (interleukin 18): implicated via orthology, IEA based on IL18 (Hsa)
- Il6r (interleukin 6 receptor): marker via orthology, IEA based on IL6R (Hsa)
- Slc9a3 (solute carrier family 9 member A3): marker, IEP PMID:24384423
- Ins2 (insulin 2): implicated via orthology, IEA based on INS (Hsa)
- Tbp (TATA box binding protein): marker via orthology, IEA based on TBP (Hsa)
- S100b (S100 calcium binding protein B): marker, IEP PMID:20002528
- Lepr (leptin receptor): marker via orthology, IEA based on LEPR (Hsa)
- Adipoq (adiponectin, C1Q and collagen domain containing): marker via orthology, IEA based on ADIPOQ (Hsa)
- Serpine1 (serpin family E member 1): marker via orthology, IEA based on SERPINE1 (Hsa)

Further genes annotated to more specific terms (63):
- Nr3c1 (nuclear receptor subfamily 3, group C, member 1)
- Ednra (endothelin receptor type A)
- Cysltr1 (cysteinyl leukotriene receptor 1)
- Abcb1b (ATP-binding cassette, sub-family B member 1B)
- Abcb1a (ATP binding cassette subfamily B member 1A)
- Ptx3 (pentraxin 3)
- Cysltr2 (cysteinyl leukotriene receptor 2)
- Adora1 (adenosine A1 receptor)
- Tnfrsf1a (TNF receptor superfamily member 1A)
- Tardbp (TAR DNA binding protein)
- Tac1 (tachykinin, precursor 1)
- Il1b (interleukin 1 beta)
- Myo1h (myosin IH)
- Nos3 (nitric oxide synthase 3)
- Ltc4s (leukotriene C4 synthase)
- Rela (RELA proto-oncogene, NF-kB subunit)
- Lbx1 (ladybird homeobox 1)
- Vdr (vitamin D receptor)
- Ctss (cathepsin S)
- Hmox1 (heme oxygenase 1)
- Tnf (tumor necrosis factor)
- Bdnf (brain-derived neurotrophic factor)
- Adrb1 (adrenoceptor beta 1)
- Icam1 (intercellular adhesion molecule 1)
- Slc6a4 (solute carrier family 6 member 4)
- Hbbl1 (hemoglobin subunit beta like 1)
- Il1rl1 (interleukin 1 receptor-like 1)
- Ghrh (growth hormone releasing hormone)
- Tlx3 (T-cell leukemia, homeobox 3)
- Nos2 (nitric oxide synthase 2)
- Pla2g7 (phospholipase A2 group VII)
- Il6 (interleukin 6)
- Bmp7 (bone morphogenetic protein 7)
- Sftpb (surfactant protein B)
- Tacr1 (tachykinin receptor 1)
- Il10 (interleukin 10)
- Ccl2 (C-C motif chemokine ligand 2)
- Ghrl (ghrelin and obestatin prepropeptide)
- Crp (C-reactive protein)
- Hbb-b1 (hemoglobin, beta adult major chain)
- Gc (vitamin D binding protein)
- Cxcl6 (C-X-C motif chemokine ligand 6)
- Phox2b (paired-like homeobox 2b)
- Ghsr (growth hormone secretagogue receptor)
- App (amyloid beta precursor protein)
- Nrg1 (neuregulin 1)
- Hbb-bt (hemoglobin, beta adult t chain)
- Ptgs2 (prostaglandin-endoperoxide synthase 2)
- Ngf (nerve growth factor)
- Ntrk1 (neurotrophic receptor tyrosine kinase 1)
- Hp (haptoglobin)
- Lbp (lipopolysaccharide binding protein)
- Hcrt (hypocretin neuropeptide precursor)
- Mmp9 (matrix metallopeptidase 9)
- Edn1 (endothelin 1)
- Ccl5 (C-C motif chemokine ligand 5)
- Muc1 (mucin 1, cell surface associated)
- Ccl12 (C-C motif chemokine ligand 12)
- Mapt (microtubule-associated protein tau)
- Ace (angiotensin I converting enzyme)
- Cyba (cytochrome b-245 alpha chain)
- Lep (leptin)
- Il33 (interleukin 33)
